Organism: Danio rerio
Source: ZFIN single-gene phenotypes, by affected structure or process
Aspect: biological process
Further genes annotated only to more specific terms: 1160

Genes whose perturbation gives this phenotype (1):
- tmprss4a (transmembrane serine protease 4a): (disrupted) WT + MO1-tmprss4a ZDB-PUB-110613-35; (disrupted) WT + MO2-tmprss4a ZDB-PUB-110613-35

Phenotype: tissue development
The process whose specific outcome is the progression of a tissue over time, from its formation to the mature structure.
Identifier: GO:0009888
Synonyms: histogenesis
Parent terms: is a anatomical structure development
Child terms with annotated genes: ectoderm development (5); endoderm development (33); mesoderm development (81); digestive tract mesoderm development (1); epidermis development (42); biomineral tissue development (38); tissue morphogenesis (685); lateral line development (70); hypochord development (1); epithelium development (848); mesenchyme development (163); muscle tissue development (111); connective tissue development (102); ganglion development (8); cardiac jelly development (1)
